Organism: Mus musculus
Source: Gene Ontology annotations
Aspect: biological process
Evidence codes: IMP mutant phenotype

Genes annotated directly (1):
- Ascl1 (achaete-scute family bHLH transcription factor 1): acts upstream of or within, IMP (occurs in lung epithelium; results in acquisition of features of neuroendocrine cell) PMID:9126746

GO term: lung neuroendocrine cell differentiation
The process in which a relatively unspecialized cell acquires specialized features of a neuroendocrine cell of the lung epithelium.
Identifier: GO:0061100
Parent terms: is a neuroendocrine cell differentiation; is a lung secretory cell differentiation
